Thromboembolic stroke
Homo sapiens, DisGeNET, all sources

UMLS: C1112433
Class: Disease or Syndrome

Score 0.1 to 0.3 (2):
KCNQ1, ADA2

Score below 0.1, mostly text-mined (11):
C20orf181, ACTB, ADORA2A, C1S, CHI3L1, CRP, GPX3, SERPINF1, PLAT, SERPINF2, ROCK2
